Set: Congenital Failure Of Fusion
Species: Homo sapiens
Database: Harmonizome dataset DisGeNET Gene-Disease Associations
Link: https://www.disgenet.org/browser/0/1/0/C0332915
Set type: disease
Association: gene-disease associations curated from genetic association studies
Measurement: genetic association by data aggregation from genome-wide association and other genetic association studies

Genes (11):
- ATP6AP2 (ATPase H+ transporting accessory protein 2)
- DAG1 (dystroglycan 1)
- HAP1 (huntingtin associated protein 1)
- IZUMO1 (izumo sperm-oocyte fusion 1)
- KAT6B (lysine acetyltransferase 6B)
- LRMDA (leucine rich melanocyte differentiation associated)
- NFYA (nuclear transcription factor Y subunit alpha)
- OSR1 (odd-skipped related transcription factor 1)
- PAX2 (paired box 2)
- ZC4H2 (zinc finger C4H2-type containing)
- ZNF503 (zinc finger protein 503)
